# SYNCRIP

Organism: Homo sapiens
Source: Enrichr library BioPlex 2017
Set type: proteins that physically interact with the named protein or belong to its complex
Resource: http://bioplex.hms.harvard.edu/

Genes (28):
- DDX54 (DEAD-box helicase 54)
- QKI (QKI, KH domain containing RNA binding)
- SNRNP70 (small nuclear ribonucleoprotein U1 subunit 70)
- ZC3H8 (zinc finger CCCH-type containing 8)
- APOBEC3D (apolipoprotein B mRNA editing enzyme catalytic subunit 3D)
- CCDC137 (coiled-coil domain containing 137)
- YTHDF1 (YTH N6-methyladenosine RNA binding protein F1)
- DDX27 (DEAD-box helicase 27)
- PRMT8 (protein arginine methyltransferase 8)
- SFPQ (splicing factor proline and glutamine rich)
- ELAVL2 (ELAV like RNA binding protein 2)
- NKAP (NFKB activating protein)
- DDX21 (DExD-box helicase 21)
- FAM120A (family with sequence similarity 120 member A)
- UTP3 (UTP3 small subunit processome component)
- GAR1 (GAR1 ribonucleoprotein)
- RPL26L1 (ribosomal protein L26 like 1)
- CCDC59 (coiled-coil domain containing 59)
- ANGEL2 (angel homolog 2)
- ELAVL4 (ELAV like RNA binding protein 4)
- ZRANB2 (zinc finger RANBP2-type containing 2)
- HDLBP (high density lipoprotein binding protein)
- ZNF169 (zinc finger protein 169)
- HNRNPR (heterogeneous nuclear ribonucleoprotein R)
- DUSP11 (dual specificity phosphatase 11)
- KNOP1 (lysine rich nucleolar protein 1)
- RBMXL1 (RBMX like 1)
- RPS27A (ribosomal protein S27a)
